# Esophageal Squamous Intraepithelial Neoplasia

Organism: Homo sapiens
Source: DisGeNET, all sources
Class: Neoplastic Process

Score below 0.1, mostly text-mined (6):
- PTGS2 (prostaglandin-endoperoxide synthase 2)
- CEACAM5 (CEA cell adhesion molecule 5)
- GSTM1 (glutathione S-transferase mu 1)
- WT1 (WT1 transcription factor)
- TLR9 (toll like receptor 9)
- MIR638 (microRNA 638)

UMLS: C1333468
